Organism: Homo sapiens
Source: Harmonizome dataset InterPro Predicted Protein Domain Annotations
Set type: protein domain
Association: protein-protein domain associations by sequence similarity to domain signatures
Measurement: association by computational motif search

Genes (13):
- CARS1 (cysteinyl-tRNA synthetase 1)
- CARS2 (cysteinyl-tRNA synthetase 2, mitochondrial)
- DALRD3 (DALR anticodon binding domain containing 3)
- IARS1 (isoleucyl-tRNA synthetase 1)
- IARS2 (isoleucyl-tRNA synthetase 2, mitochondrial)
- LARS1 (leucyl-tRNA synthetase 1)
- LARS2 (leucyl-tRNA synthetase 2, mitochondrial)
- MARS1 (methionyl-tRNA synthetase 1)
- MARS2 (methionyl-tRNA synthetase 2, mitochondrial)
- RARS1 (arginyl-tRNA synthetase 1)
- RARS2 (arginyl-tRNA synthetase 2, mitochondrial)
- VARS1 (valyl-tRNA synthetase 1)
- VARS2 (valyl-tRNA synthetase 2, mitochondrial)

Gene list: Aminoacyl-tRNA synthetase, class 1a, anticodon-binding
Link: https://www.ebi.ac.uk/interpro/entry/IPR009080
